Organism: Xenopus tropicalis
Source: Gene Ontology annotations
Aspect: molecular function
Evidence codes: IBA biological aspect of ancestor

Genes annotated directly (1):
- rtkn (rhotekin): enables, IBA

GO term: GTPase inhibitor activity
Stops, prevents or reduces the activity of any enzyme that catalyzes the hydrolysis of GTP to GDP and orthophosphate.
Identifier: GO:0005095
Parent terms: is a enzyme inhibitor activity; is a GTPase regulator activity
